Organism: Mus musculus
Source: Gene Ontology annotations
Aspect: biological process
Evidence codes: ISO sequence orthology; ISS sequence or structural similarity

Genes annotated directly (1):
- Nod2 (nucleotide-binding oligomerization domain containing 2): acts upstream of or within, ISO | involved in, ISS; ISO

GO term: detection of muramyl dipeptide
The series of events in which a muramyl dipeptide stimulus is received by a cell and converted into a molecular signal. Muramyl dipeptide is derived from peptidoglycan.
Identifier: GO:0032498
Parent terms: is a response to muramyl dipeptide; is a detection of peptidoglycan
